Hypoplasia of the capital femoral epiphysis (HP:0003090)
Homo sapiens, Enrichr library Human Phenotype Ontology

Set type: genes associated with a phenotype
Resource: http://www.human-phenotype-ontology.org/

Genes (9):
CDC6 IFT140 CHST3 ADAMTSL2 TRAPPC2 KIF22 PLOD3 MATN3 SMARCAL1
